Organism: Rattus norvegicus
Source: Rat Genome Database disease ontology annotations
Evidence codes: ISO sequence orthology

Genes annotated directly (1):
- Lrp12 (LDL receptor related protein 12): ISO from OMIM

Disease: oculopharyngodistal myopathy 1
An oculopharyngodistal myopathy that is characterized by adult-onset ptosis, external ophthalmoplegia, facial muscle weakness, distal limb muscle weakness and atrophy, and pharyngeal involvement, resulting in dysphagia and dysarthria, and that has material basis in heterozygous trinucleotide repeat expansion (CGG) in the 5-prime untranslated region of the LRP12 gene on chromosome 8q22.
Identifier: DOID:0081297
Synonyms: OPDM1
Parent terms: is a autosomal dominant disease; is a oculopharyngodistal myopathy
